Gene set: polysome (GO:0005844)
Species: Caenorhabditis elegans
Database: WormEnrichr library Coexpression Predicted GO Cellular Component 2018
Set type: genes predicted for the term from their co-expression with genes already linked to it

Genes (200):
aars-2, abcf-3, acly-2, agef-1, alkb-8, ama-1, apc-1, apc-17, arp-1, aspm-1, atad-3, atl-1, atp-1, cand-1, catp-6, cct-2, cct-3, cct-4, cct-6, cct-7, cct-8, cdc-48.1, cdc-48.2, ced-3, cgh-1,
chc-1, cid-1, cku-70, clh-5, clk-2, cmtr-1, copa-1, copb-2, cpb-3, cpsf-1, cra-1, csr-1, cua-1, cul-3, cye-1, dcaf-1, ddl-3, ddx-19, depd-5, dis-3, dna-2, dog-1, drp-1, dyci-1, eel-1,
eif-2A, emb-4, erfa-1, exos-4.2, F25G6.9, F26F2.7, F44E7.4, F46B6.6, fars-1, fln-1, gcn-1, gld-1, gld-2, glh-2, gmps-1, golg-2, gop-1, gtbp-1, hcp-1, him-1, hira-1, hpo-11, hpo-29, hrde-1, hsp-1,
hsp-110, hsp-6, hsp-90, htp-3, iars-2, imb-3, isw-1, K02F3.12, K04C2.2, klp-19, laf-1, larp-1, let-363, let-711, let-716, letm-1, lin-41, luc-7L3, M116.5, marc-6, mars-1, math-33, mcm-2, mel-28, met-2,
mre-11, msh-2, msh-5, mtr-4, mut-14, mut-7, natc-1, nhl-2, nmy-2, npp-10, npp-15, npp-9, nprt-1, nsun-1, nsun-2, ntl-2.2, ntl-3, par-4, parg-1, pgl-2, phka-1, pitr-1, pmr-1, pold-1, pole-1,
pph-5, ppw-1, prde-1, prg-1, prmt-1, prp-8, psme-4, puf-12, puf-8, qars-1, R05D3.12, R06F6.8, rabx-5, rad-54.L, rbd-1, rbm-28, rde-1, rde-12, rme-8, rpb-2, rpc-1, rpn-1, rpn-2, rpn-5, rpoa-2,
rrf-3, rtel-1, sart-3, scc-2, scc-3, sdha-2, sec-16A.1, sec-31, sep-1, smc-3, smc-4, smc-6, smg-1, spd-5, sqd-1, sumv-1, T05H10.1, taf-6.2, tat-5, tcer-1, thoc-1, tim-1, toe-1, top-3B, tra-2,
tsn-1, tufm-2, uba-1, ubxn-3, ufd-3, usp-5, vars-1, vbh-1, vps-35, W06E11.1, wago-1, wrn-1, xpd-1, xpo-3, Y37E3.17, Y45F10D.7, Y53C12B.1, Y54E10A.11, Y54E2A.4, ythc-2, zfr-1, zim-3, znfx-1, zyg-8, zyg-9
